connexin complex
Bos taurus, Gene Ontology annotations

An assembly of six molecules of connexin, made in the Golgi apparatus and subsequently transported to the plasma membrane, where docking of two connexons on apposed plasma membranes across the extracellular space forms a gap junction.

Identifier: GO:0005922
Synonyms: connexon
Parent terms: is a plasma membrane protein complex; part of gap junction
Aspect: cellular component
Evidence codes: IBA biological aspect of ancestor; IEA electronic annotation; ISS sequence or structural similarity

Genes annotated directly (4):
- A0AAA9TBX1: part of, IEA
- GJA1 (gap junction protein alpha 1): part of, IEA; ISS; IBA
- GJA3 (gap junction protein alpha 3): part of, IEA; ISS; IBA
- GJB2 (gap junction protein beta 2): part of, IEA; ISS; IBA

Genes annotated directly: part of, IEA; IBA (15):
- GJA10 (gap junction protein alpha 10)
- GJA4 (gap junction protein alpha 4)
- GJA5 (gap junction protein alpha 5)
- GJA8 (gap junction protein alpha 8)
- GJA9 (gap junction protein alpha 9)
- GJB1 (gap junction protein beta 1)
- GJB3 (gap junction protein beta 3)
- GJB4 (gap junction protein beta 4)
- GJB5 (gap junction protein beta 5)
- GJB6 (gap junction protein beta 6)
- GJC1 (gap junction protein gamma 1)
- GJC2 (gap junction protein gamma 2)
- GJC3 (gap junction protein gamma 3)
- GJD2 (gap junction protein delta 2)
- GJE1 (gap junction protein epsilon 1)
